Organism: Mus musculus
Source: Enrichr library MGI Mammalian Phenotype Level 4 2024
Set type: genes associated with a phenotype
Resource: http://www.informatics.jax.org/

Genes (18):
Gas1, Ccp110, Dync2li1, Gli2, Rfx4, Sufu, Ift88, Foxp4, C2cd3, Apc, Noto, Ift172, Robo3, Cdk20, Arhgap35, Mks1, Ferd3l, Rbl2

Gene set: Abnormal Floor Plate Morphology MP:0000925
